Thunnus thynnus: curated Gene Ontology annotations
Source: UniProt-GOA
Evidence codes: ISS sequence or structural similarity

removal of superoxide radicals (biological process, GO:0019430)
- mb (Myoglobin): involved in, ISS

sarcoplasm (cellular component, GO:0016528)
- mb: located in, ISS

nitrite reductase activity (molecular function, GO:0098809)
- mb: enables, ISS

oxygen carrier activity (molecular function, GO:0005344)
- mb: enables, ISS

peroxidase activity (molecular function, GO:0004601)
- mb: enables, ISS
